Gene set: PMC7825356-8844261.f3.docx-84-NFIB NFIB
Species: Homo sapiens
Database: Enrichr library Rummagene transcription factors
Study: PMC7825356
Set type: gene sets mined from supplementary tables of open-access papers
Resource: https://rummagene.com/

Genes (30):
APOB, BLVRA, BTLA, DENND2A, DYRK4, EIF2A, ELMO1, FGG, FRRS1, GIN1, HOXA1, IER5, INHBC, KCNK5, KLF2, LLPH, MARF1, OTC, PIMREG, PMPCB, PRMT7, RO60, SEC23IP, SH3BP5, SMTNL2,
TCN2, TNFRSF14, WT1, YAE1, ZC4H2
